Organism: Candida tropicalis MYA-3404
Source: Gene Ontology annotations
Aspect: biological process
Evidence codes: IEA electronic annotation

Genes annotated directly: acts upstream of or within, IEA (39):
- ARF1 (Arf1p)
- ARF2 (Arf family GTPase)
- ARF3 (Arf3p)
- ARL1 (Arf family GTPase)
- ARL3 (Arf family GTPase)
- BEM2 (Bem2p)
- BEM3 (Bem3p)
- BUD2 (Bud2p)
- BUD5 (Ras family guanine nucleotide exchange factor)
- CDC42 (Rho family GTPase)
- CRL1 (Rho family GTPase)
- CSC25 (Ras family guanine nucleotide exchange factor)
- CTRG_00616 (Rab family GTPase)
- CTRG_04392 (ERMES complex Ca(2+)-binding regulatory GTPase)
- CTRG_04632 (Arf family GTPase)
- DCK1 (guanine nucleotide exchange factor DCK1)
- DCK2 (Dck2p)
- GSP1 (Ran GTPase)
- IQG1 (Iqg1p)
- LTE1 (mitotic regulator)
- RAC1 (Rho family GTPase)
- RAS1 (Ras family GTPase)
- RAS2 (Ras2p)
- RGA2 (Rga2p)
- RHB1 (putative GTPase)
- RHO1 (Rho family GTPase)
- RHO2 (Rho family GTPase)
- RHO3 (Rho family GTPase)
- RSR1 (Ras family GTPase)
- SEC4 (Rab family GTPase)
- TEM1 (Ras family GTPase)
- VPS21 (Rab family GTPase)
- YPT1 (Rab family GTPase)
- YPT31 (Rab family GTPase)
- YPT52 (Rab family GTPase)
- YPT53 (Rab family GTPase)
- YPT7 (Ypt7p)
- YPT72 (Rab family GTPase)
- YRB1 (Ran GTPase-binding protein)

Further genes annotated to more specific terms (2):
CYR1, IRA2

GO term: small GTPase-mediated signal transduction
An intracellular signaling cassette in which a small monomeric GTPase relays a signal.
Identifier: GO:0007264
Synonyms: small GTPase mediated signal transduction
Parent terms: is a intracellular signaling cassette
Child terms with annotated genes: Ras protein signal transduction (5); Rho protein signal transduction (1)
